Organism: Homo sapiens
Source: GeneSigDB
Tissue: Stem Cell
Study organism: Human
Platform: Custom cDNA Array
Source paper: PMID 16368891, TableS11

Genes (31):
CTSH, MTAP, GM2A, BIN1, LIPA, MGAT1, AUTS2, VCAN, HSPA8, WDR1, HDLBP, ACAT1, NUCB1, ARL6IP5, CSF1, KLF9, CAPG, CTSC, IL1B, ATP6AP1, CXCL8, BSG, ACTG2, BRCA1, ZNF177,
AHNAK, ACTN1, BLM, PTPN18, IRF7, LOX

Signature: StemCell_Cao06_38genes
Table S1. Genes which are globally up- or down-regulated upon monocyte differentiation into macrophages and DCs Thirty-eight genes are listed according to their up- or downregulation in both macrophages and DCs compared with monocytes. The identities of these genes are identified by accession numbers. NA  not annotated. Each expression value was an average of three experiments except for those few specified values: ‘* ’ values averaged from two experiments; ‘** ’ value from one experiment. These 38 genes were listed as 2 groups according to the expression values identified in ‘bold numbers’. The first 30 genes are globally upregulated when monocytes differentiated into either macrophages or DCs and the last 8 genes were globally downregulated during differentiation.
